# Trabectedin CTD 00003298

Organism: Homo sapiens
Source: Enrichr library DSigDB
Set type: genes related to a drug: targets, kinase assay hits, perturbation signatures and literature links
Resource: http://tanlab.ucdenver.edu/DSigDB/DSigDBv1.0/

Genes (13):
- AR (androgen receptor)
- BLM (BLM RecQ like helicase)
- CCNA2 (cyclin A2)
- CCNB1 (cyclin B1)
- CCNB2 (cyclin B2)
- CYP19A1 (cytochrome P450 family 19 subfamily A member 1)
- E2F1 (E2F transcription factor 1)
- ESR1 (estrogen receptor 1)
- GLS (glutaminase)
- HTT (huntingtin)
- MTOR (mechanistic target of rapamycin kinase)
- TDP1 (tyrosyl-DNA phosphodiesterase 1)
- ZNF93 (zinc finger protein 93)
